# interleukin-2 signaling pathway

Organism: Homo sapiens
Source: Rat Genome Database Pathway Ontology annotations
Evidence codes: EXP inferred from experiment

Interleukin-2 is the prototypical member of the interleukin-2 family of cytokines. The signaling pathway initiated by Il-2 and the other family members activates the Jak-Stat intracellular cascade to regulate T cell, innate and adaptive immune responses.

Genes annotated directly: EXP from PID (54):
BCL2, CDK2, CISH, DOK2, FOS, FYN, GAB2, GRB2, HRAS, IFNG, IKZF3, IL2, IL2RA, IL2RB, IL2RG, IRS1, IRS2, JAK1, JAK3, JUN, LCK, MAP2K1, MAP2K2, MAPK1, MAPK11,
MAPK14, MAPK3, MAPK8, MAPK9, MAPKAPK2, MYC, NRAS, PIK3CA, PIK3R1, PPP2R5D, PRKCB, PRKCE, PTK2B, PTPN11, RAF1, RASA1, RHOA, SHC1, SOCS1, SOCS2, SOCS3, SOS1, STAM, STAM2, STAT1,
STAT3, STAT5A, STAT5B, SYK

Identifier: PW:0000907
Parent terms: is a interleukin-2 family mediated signaling pathway
